Gene list: leukemiaspecific
Species: Homo sapiens
Database: Harmonizome dataset GeneRIF Biological Term Annotations
Set type: biological term
Association: gene-biological term associations from literature-supported statements describing functions of genes
Measurement: association by literature curation

Genes (10):
ABL1 BCR F3 GSTP1 NOTCH1 PDCD1 PML TNFRSF10A TNFRSF10B UGT1A1
